Organism: Homo sapiens
Source: Harmonizome dataset HPO Gene-Disease Associations
Set type: phenotype
Association: gene-phenotype associations by mapping disease genes to disease phenotypes
Measurement: association by data aggregation

Genes (26):
GRIP1, FGFR2, LZTFL1, ITGA8, CEP290, PAX2, BBS9, RET, ARL6, BBS5, FRAS1, WNT3, FREM2, BBS12, BBS7, TRIM32, BBS10, TTC8, BBS1, BBS2, IFT27, BBS4, MKKS, NEK1, MKS1,
WDPCP

Gene list: genital tract atresia
Congenital occlusion of a tube in the genital tract. (Human Phenotype Ontology, HP_0001827)
Link: http://compbio.charite.de/hpoweb/showterm?id=HP:0001827
